Bcl2l15
Mus musculus, miEAA, miRTarBase mature

microRNAs (7):
- mmu-miR-329-3p
- mmu-miR-362-3p
- mmu-miR-466f-3p
- mmu-miR-466i-3p
- mmu-miR-466m-3p
- mmu-miR-466o-3p
- mmu-miR-466q
